Set: Isokaempferide TTD 00008690
Species: Homo sapiens
Database: Enrichr library DSigDB
Set type: genes related to a drug: targets, kinase assay hits, perturbation signatures and literature links
Resource: http://tanlab.ucdenver.edu/DSigDB/DSigDBv1.0/

Genes (17):
APEX1, BAZ2B, CYP2D6, FEN1, GFER, GSK3A, KDM4A, MCL1, POLB, POLH, POLI, POLK, PSIP1, RECQL, TRA, UHRF1, WRN
